Transcription factor: ZNF585A (zinc finger protein 585A)
Species: Homo sapiens
Database: DoRothEA, low-confidence levels D and E
Confidence scale: A (highest, curated) to E (lowest, predicted from motifs or co-expression)

Confidence E, positive mode of regulation (242):
AASDH, AKAP11, ANKAR, ANKRD26, APPBP2, ATF7IP, ATM, ATXN3, BAZ2B, BBS2, BICRAL, BPTF, BRD10, BTBD8, C19orf44, CALCOCO1, CARF, CASP8AP2, CBFA2T2, CCDC66, CDK19, CEP162, CEP290, CEP295, CEP44,
CEP97, CGGBP1, CHIC1, CILK1, CLASP2, CLK4, CNNM3, CRBN, CRELD1, CRYZL1, DCAF17, DCP1B, DDX17, DEMA1, DMTF1, DUSP19, DZIP3, EFCAB7, ELF2, ELP1, ELP2, EPC1, EPG5, ERI2, ETFBKMT,
EZH1, FAM149B1, FAM156A, FAM161B, FAM228B, FAN1, FBXL4, GABPB2, GAS2, GIN1, GOPC, GPALPP1, GPATCH2L, GPATCH8, GPRASP3, HELQ, HP1BP3, ICE2, IGIP, INTS3, INTS8, KANSL1L, KBTBD3, KCTD7, KIAA0753,
KIAA1328, KIAA1614, KIF27, KLHDC1, KMT2A, KRABD4, KRIT1, LRRC37B, LRTOMT, LYSMD1, MAP3K4, MARF1, MINDY2, MKS1, MLH3, MLLT10, MORC3, MPHOSPH8, MPHOSPH9, MTO1, MYO9A, N4BP2L2, NBR1, NEK9, NSD3,
ORC4, PAPOLG, PCM1, PCMTD1, PCMTD2, PHC1, PHF3, PNISR, POGZ, PREPL, PTGR3, PURA, RBM12B, RBM5, RNF214, RNPC3, RPAP2, RSBN1L, RUFY2, SCAI, SETDB2, SLC13A4, SMG1, SNAPC3, SNRNP48,
SOS1, SPEF2, STXBP4, SUPT20H, SUPT7L, TASOR, TBCK, TCEANC, TCEANC2, THAP6, THAP9, THYN1, TIGD7, TMEM260, TOGARAM1, TRIM23, TRIM52, TRMT10B, TRMT1L, TTBK2, TTC14, TTC21B, TUBD1, TUBE1, TUT4,
UBE3B, UBN2, UHRF2, USP49, VPS13C, WDR48, YIPF4, ZBED11, ZBTB25, ZBTB26, ZBTB41, ZC3H14, ZC3H6, ZDHHC17, ZFP14, ZFP2, ZFP28, ZFP30, ZFP62, ZFP90, ZKSCAN3, ZMAT1, ZNF112, ZNF132, ZNF17,
ZNF175, ZNF181, ZNF182, ZNF211, ZNF221, ZNF225, ZNF227, ZNF234, ZNF260, ZNF280D, ZNF285, ZNF302, ZNF322, ZNF33B, ZNF382, ZNF383, ZNF397, ZNF404, ZNF415, ZNF417, ZNF420, ZNF429, ZNF44, ZNF461, ZNF470,
ZNF471, ZNF501, ZNF506, ZNF510, ZNF512, ZNF527, ZNF528, ZNF546, ZNF549, ZNF550, ZNF568, ZNF569, ZNF571, ZNF577, ZNF582, ZNF585B, ZNF594, ZNF599, ZNF605, ZNF607, ZNF610, ZNF615, ZNF616, ZNF623, ZNF638,
ZNF665, ZNF677, ZNF701, ZNF717, ZNF737, ZNF772, ZNF776, ZNF780B, ZNF790, ZNF793, ZNF808, ZNF829, ZNF84, ZNF844, ZNF91, ZSCAN26, ZSCAN30
